GO0015250 water channel activity
Homo sapiens, miEAA, miRWalk GO mature

microRNAs (4):
- hsa-miR-320a-3p
- hsa-miR-335-5p
- hsa-miR-363-3p
- hsa-miR-615-3p
